Gene set: substratebinding
Species: Homo sapiens
Database: Harmonizome dataset GeneRIF Biological Term Annotations
Set type: biological term
Association: gene-biological term associations from literature-supported statements describing functions of genes
Measurement: association by literature curation

Genes (42):
CYP2C8, CYP2C19, FEN1, FBXO4, ADAM33, PDPK1, SLC17A5, OAS1, PTGS1, TERF1, HSD11B2, PSEN1, TLR2, HSPA4, SLC2A1, COPS5, CYP27A1, TPP1, HSD17B1, RPS6KA1, ADH5, RN7SK, NAT1, CBL, NUDT1,
CYP2C9, FBXO5, SNCA, SKP1, HTL, SIAH2, NTRK1, ACHE, SAMHD1, NDRG2, MAPK14, CASP3, BACE1, RNLS, NAT2, DNAJB11, NUDT2
